Transcription factor: Rpa2 (replication protein A2)
Species: Mus musculus
Database: TransmiR v3, ChIP-seq

Level 1: binding at a predicted promoter (86):
mmu-mir-12192 mmu-mir-1191b mmu-mir-126a mmu-mir-8091 mmu-mir-7060 mmu-mir-203b mmu-mir-6369 mmu-mir-706 mmu-mir-30c-1 mmu-mir-3473h mmu-mir-1938 mmu-mir-701 mmu-mir-6932 mmu-mir-30e mmu-mir-12180 mmu-mir-12186 mmu-mir-6910 mmu-mir-6951 mmu-mir-7089 mmu-mir-3083 mmu-mir-7670 mmu-mir-3535 mmu-mir-7657 mmu-mir-196b mmu-mir-8105
mmu-mir-12201 mmu-mir-7a-1 mmu-mir-3572 mmu-mir-762 mmu-mir-5113 mmu-mir-9-2 mmu-mir-204 mmu-mir-1946b mmu-mir-7071 mmu-mir-5106 mmu-mir-532 mmu-mir-6516 mmu-mir-7047 mmu-mir-709 mmu-mir-7000 mmu-mir-5130 mmu-mir-7022 mmu-mir-669n mmu-mir-12202 mmu-mir-1956 mmu-mir-501 mmu-mir-6236 mmu-mir-5126 mmu-mir-5620 mmu-mir-101c
mmu-mir-1192 mmu-mir-8097 mmu-mir-33 mmu-mir-1970c mmu-mir-6896 mmu-mir-1291 mmu-mir-7674 mmu-mir-1902 mmu-mir-188 mmu-mir-1901 mmu-mir-6904 mmu-mir-6901 mmu-mir-3474 mmu-mir-6918 mmu-mir-1945 mmu-mir-5100 mmu-mir-6960 mmu-mir-6349 mmu-mir-7655 mmu-mir-7658 mmu-mir-12193 mmu-mir-7023 mmu-mir-9-3 mmu-mir-3569 mmu-mir-3104
mmu-mir-500 mmu-mir-6941 mmu-mir-8109 mmu-mir-342 mmu-mir-690 mmu-mir-219a-1 mmu-mir-362 mmu-mir-12194 mmu-mir-5135 mmu-mir-6964 mmu-mir-5615-1

Level 2: binding at a promoter supported by high-throughput data (150):
mmu-let-7a-1 mmu-let-7b mmu-let-7c-2 mmu-let-7d mmu-let-7f-1 mmu-mir-101a mmu-mir-103-2 mmu-mir-1306 mmu-mir-149 mmu-mir-151 mmu-mir-153 mmu-mir-155 mmu-mir-181c mmu-mir-181d mmu-mir-1843a mmu-mir-186 mmu-mir-1892 mmu-mir-1893 mmu-mir-1927 mmu-mir-1930 mmu-mir-1931 mmu-mir-1936 mmu-mir-1947 mmu-mir-1948 mmu-mir-1955
mmu-mir-1962 mmu-mir-1967 mmu-mir-1b mmu-mir-203 mmu-mir-207 mmu-mir-219c mmu-mir-2861 mmu-mir-28a mmu-mir-29b-2 mmu-mir-29c mmu-mir-3058 mmu-mir-3061 mmu-mir-3067 mmu-mir-3084-2 mmu-mir-3087 mmu-mir-3095 mmu-mir-3097 mmu-mir-30a mmu-mir-30c-2 mmu-mir-30d mmu-mir-31 mmu-mir-3112 mmu-mir-32 mmu-mir-326 mmu-mir-331
mmu-mir-340 mmu-mir-345 mmu-mir-3473e mmu-mir-3618 mmu-mir-3960 mmu-mir-5098 mmu-mir-5101 mmu-mir-5123 mmu-mir-5125 mmu-mir-5128 mmu-mir-5131 mmu-mir-5133 mmu-mir-5616 mmu-mir-5618 mmu-mir-5619 mmu-mir-5709 mmu-mir-5710 mmu-mir-6335 mmu-mir-6374 mmu-mir-6391 mmu-mir-6403 mmu-mir-6538 mmu-mir-687 mmu-mir-6898 mmu-mir-6900
mmu-mir-6911 mmu-mir-6914 mmu-mir-6915 mmu-mir-6920 mmu-mir-6925 mmu-mir-6926 mmu-mir-693 mmu-mir-6930 mmu-mir-6931 mmu-mir-6933 mmu-mir-6935 mmu-mir-6936 mmu-mir-6943 mmu-mir-6952 mmu-mir-6955 mmu-mir-6962 mmu-mir-6970 mmu-mir-6971 mmu-mir-6973b mmu-mir-6975 mmu-mir-6976 mmu-mir-6986 mmu-mir-6993 mmu-mir-6994 mmu-mir-6996
mmu-mir-6997 mmu-mir-6998 mmu-mir-6999 mmu-mir-700 mmu-mir-7004 mmu-mir-7006 mmu-mir-7008 mmu-mir-7013 mmu-mir-7019 mmu-mir-7021 mmu-mir-7026 mmu-mir-7029 mmu-mir-7030 mmu-mir-7031 mmu-mir-7032 mmu-mir-7033 mmu-mir-7036b mmu-mir-7038 mmu-mir-7039 mmu-mir-7042 mmu-mir-7061 mmu-mir-7063 mmu-mir-7065 mmu-mir-7074 mmu-mir-7077
mmu-mir-7078 mmu-mir-7083 mmu-mir-7090 mmu-mir-7115 mmu-mir-7118 mmu-mir-7224 mmu-mir-7237 mmu-mir-7243 mmu-mir-744 mmu-mir-7578 mmu-mir-760 mmu-mir-7647 mmu-mir-7652 mmu-mir-7654 mmu-mir-7659 mmu-mir-7666 mmu-mir-7675 mmu-mir-7677 mmu-mir-8094 mmu-mir-8101 mmu-mir-8104 mmu-mir-8107 mmu-mir-8108 mmu-mir-8112 mmu-mir-877
